Organism: Sus scrofa
Source: Gene Ontology annotations
Aspect: biological process
Evidence codes: IEA electronic annotation

Genes annotated directly (1):
- USP8 (ubiquitin specific peptidase 8): involved in, IEA

GO term: negative regulation of lysosomal protein catabolic process
Any process that stops, prevents or reduces the frequency, rate or extent of lysosomal protein catabolic process.
Identifier: GO:1905166
Synonyms: down regulation of cellular protein breakdown in lysosome; down regulation of cellular protein catabolic process in lysosome; down regulation of cellular protein catabolism in lysosome; down regulation of cellular protein degradation in lysosome; down regulation of lysosomal protein catabolic process; down regulation of lysosomal protein catabolism
Parent terms: is a negative regulation of protein catabolic process in the vacuole; is a regulation of lysosomal protein catabolic process
Regulates: negatively regulates lysosomal protein catabolic process
